Gene set: Synovial Osteochondromatosis
Species: Homo sapiens
Database: Harmonizome dataset DisGeNET Gene-Disease Associations
Link: https://www.disgenet.org/browser/0/1/0/C0029427
Set type: disease
Association: gene-disease associations curated from genetic association studies
Measurement: genetic association by data aggregation from genome-wide association and other genetic association studies

Genes (18):
ACVR2A, BCOR, DERL1, FN1, FOS, FOSB, GLI1, GLI3, GRM1, H3-3A, H3-3B, IGF1, KMT2A, PTCH1, TGFB3, TNF, USP6, VEGFA
